Organism: Candidozyma auris
Source: Gene Ontology annotations
Aspect: molecular function
Evidence codes: IEA electronic annotation

Genes annotated directly (1):
- CJI97_002642: enables, IEA

GO term: sodium:dicarboxylate symporter activity
Enables the transfer of a solute or solutes from one side of a membrane to the other according to the reaction: dicarboxylate(out) + Na+(out) = dicarboxylate(in) + Na+(in).
Identifier: GO:0017153
Parent terms: is a dicarboxylic acid transmembrane transporter activity; is a organic acid:sodium symporter activity
